Set: Chaperonin Cpn60/TCP-1 family
Species: Homo sapiens
Database: Harmonizome dataset InterPro Predicted Protein Domain Annotations
Link: https://www.ebi.ac.uk/interpro/entry/IPR002423
Set type: protein domain
Association: protein-protein domain associations by sequence similarity to domain signatures
Measurement: association by computational motif search

Genes (15):
BBS12, CCT8, CCT6B, HSPD1, CCT4, CCT3, TCP1, CCT5, BBS10, CCT6A, CCT2, CCT8L2, PIKFYVE, CCT7, MKKS
